GO term: GDP-fucose import into Golgi lumen
Species: Schizosaccharomyces pombe
Database: Gene Ontology annotations
Description: The directed movement of GDP-fucose into the Golgi lumen. GDP-fucose is a substance composed of fucose in glycosidic linkage with guanosine diphosphate.
Identifier: GO:0036085
Synonyms: GDP-fucose import into Golgi; GDP-fucose transport across Golgi membrane; GDP-fucose transport into Golgi lumen
Parent terms: is a GDP-fucose transmembrane transport; is a cytosol to Golgi apparatus transport
Aspect: biological process
Evidence codes: IBA biological aspect of ancestor

Genes annotated directly (1):
- pet1 (phosphoenolpyruvate transmembrane transporter Pet1): involved in, IBA
